Organism: Gallus gallus
Source: Gene Ontology annotations
Aspect: biological process
Evidence codes: IBA biological aspect of ancestor; IEA electronic annotation

Genes annotated directly (1):
- IL33R (interleukin 33 receptor): involved in, IBA; IEA

Genes annotated directly: involved in, IEA (4):
IRAK4, MYD88, IL1RAP, TRAF6

GO term: interleukin-33-mediated signaling pathway
The series of molecular signals initiated by interleukin-33 binding to its receptor on the surface of a target cell, and ending with the regulation of a downstream cellular process, e.g. transcription.
Identifier: GO:0038172
Synonyms: IL-33-mediated signaling pathway; IL33 signaling pathway; interleukin-33-mediated signalling pathway
Parent terms: is a cytokine-mediated signaling pathway
